Organism: Mus musculus
Source: Enrichr library MGI Mammalian Phenotype 2017
Set type: genes associated with a phenotype

Genes (51):
Apoe Blnk C4a Cd1d1 Cd22 Cd72 Cdkn1a Cr2 Dtx1 E2f2 Esr1 Fasl Fas Fcgr2b Fen1 Gadd45a Grk6 Havcr1 HLA-DQB1 Igh-J Ighm Ikzf3 Il2rb Il6st Lat
Lig4 Lyn Mfge8 Mir146 Mir210 Mta2 Nfe2l2 Nlrp3 Pik3c2a Pkn1 Ptpn22 Ptprc Rassf5 Rnf128 Ro60 Siae Lat2 Tank Tbc1d10c Tcra Timd4 Tlr8 Tnfrsf13b Tnip1 Tyrobp
Was

Gene set: MP:0004762 increased anti-double stranded DNA antibody level
